Gene list: QR.a(WBbt:0007279)
Species: Caenorhabditis elegans
Database: WormEnrichr library Anatomic Associations WormBase 2018
Set type: genes associated with an anatomical structure

Genes (14):
- unc-40 (Netrin receptor unc-40)
- egl-46 (Transcription factor egl-46)
- nmy-2 (Myosin-11)
- pry-1 (Axin-like protein pry-1)
- cor-1 (Coronin-like protein cor-1)
- lin-32 (Protein lin-32)
- ani-1 (Anillin-like protein 1)
- mom-5 (Protein mom-5)
- ceh-20 (Homeobox protein ceh-20)
- pig-1 (Maternal embryonic leucine zipper kinase)
- cam-1 (Tyrosine-protein kinase receptor cam-1)
- toe-2 (Target of ERK kinase mpk-1)
- mig-13 (Abnormal cell migration protein 13)
- mig-2 (Ras-related C3 botulinum toxin substrate 1;Signal recognition particle protein)
